Malignant hyperthermia
Homo sapiens, Enrichr library Rare Diseases GeneRIF Gene Lists

Set type: genes associated with a disease
Resource: https://www.ncbi.nlm.nih.gov/gene/about-generif

Genes (21):
- TPM2 (tropomyosin 2)
- CAV1 (caveolin 1)
- FKBP1A (FKBP prolyl isomerase 1A)
- CACNA1S (calcium voltage-gated channel subunit alpha1 S)
- PGM1 (phosphoglucomutase 1)
- PYGM (glycogen phosphorylase, muscle associated)
- CASQ1 (calsequestrin 1)
- CHRNG (cholinergic receptor nicotinic gamma subunit)
- CPT2 (carnitine palmitoyltransferase 2)
- CPT1B (carnitine palmitoyltransferase 1B)
- JSRP1 (junctional sarcoplasmic reticulum protein 1)
- KCNA1 (potassium voltage-gated channel subfamily A member 1)
- LGALS1 (galectin 1)
- RYR1 (ryanodine receptor 1)
- CHRND (cholinergic receptor nicotinic delta subunit)
- GBE1 (1,4-alpha-glucan branching enzyme 1)
- IL6 (interleukin 6)
- LAMA2 (laminin subunit alpha 2)
- CHRNA1 (cholinergic receptor nicotinic alpha 1 subunit)
- STAC3 (SH3 and cysteine rich domain 3)
- CBS (cystathionine beta-synthase)
